# SPI1 (Spi-1 proto-oncogene) (part 3 of 15)

Organism: Homo sapiens
Source: GTRD 20.06
Method: at least one ChIP-seq meta-cluster of the factor in the promoter, -1000 to +100 bp from the transcription start site

Bound genes, continued:
AP003059.1, AP003064.1, AP003064.2, AP003068.1, AP003068.3, AP003071.1, AP003086.1, AP003096.1, AP003100.1, AP003117.2, AP003119.1, AP003128.1, AP003174.1, AP003181.1, AP003306.1, AP003306.2, AP003354.1, AP003354.2, AP003355.2, AP003392.4, AP003393.1, AP003396.3, AP003400.1, AP003419.2, AP003419.3,
AP003438.1, AP003465.2, AP003467.1, AP003469.3, AP003471.1, AP003472.2, AP003476.1, AP003486.1, AP003498.1, AP003501.1, AP003550.1, AP003555.1, AP003555.2, AP003559.1, AP003680.1, AP003692.1, AP003717.1, AP003718.1, AP003785.1, AP003973.2, AP004550.1, AP004609.1, AP004609.3, AP005057.1, AP005062.1,
AP005120.1, AP005121.1, AP005131.1, AP005131.2, AP005137.2, AP005205.1, AP005229.2, AP005242.1, AP005262.2, AP005264.1, AP005264.4, AP005271.1, AP005273.1, AP005329.3, AP005357.1, AP005432.1, AP005432.2, AP005436.1, AP005436.2, AP005482.2, AP005899.1, AP005901.2, AP006219.1, AP006287.2, AP006333.1,
AP006333.2, AP006545.2, AP006547.1, AP006621.1, AP006621.4, AP006748.1, AP007216.2, AP1AR, AP1B1, AP1B1P1, AP1G1, AP1G2, AP1M1, AP1M2, AP1S1, AP1S2, AP1S3, AP2A1, AP2A2, AP2B1, AP2B1P1, AP2M1, AP2S1, AP3B1, AP3B2,
AP3D1, AP3M1, AP3M2, AP3S1, AP3S2, AP4B1, AP4B1-AS1, AP4E1, AP4M1, AP4S1, AP5B1, AP5M1, AP5S1, AP5Z1, APAF1, APBA1, APBA2, APBA3, APBB1, APBB1IP, APBB2, APBB3, APC, APC2, APCDD1L,
APCDD1L-DT, APCS, APEH, APELA, APEX1, APEX2, APH1A, APH1B, API5, APIP, APLF, APLN, APLNR, APLP1, APLP2, APMAP, APOA1, APOA5, APOB, APOBEC1, APOBEC3A, APOBEC3AP1, APOBEC3B, APOBEC3C, APOBEC3D,
APOBEC3F, APOBEC3G, APOBEC3H, APOBEC4, APOBR, APOC1, APOC1P1, APOC2, APOC3, APOD, APOE, APOF, APOH, APOL1, APOL2, APOL3, APOL4, APOL6, APOLD1, APOLTP, APOM, APOO, APOOL, APOOP2, APP,
APP-DT, APPBP2, APPL1, APPL2, APRG1, APRT, APTR, APTX, AQP1, AQP10, AQP11, AQP2, AQP3, AQP4, AQP4-AS1, AQP5, AQP5-AS1, AQP6, AQP7, AQP8, AQP9, AQR, AR, ARAF, ARAP1,
ARAP2, ARAP2-AS1, ARAP3, ARB2A, ARC, ARCN1, AREG, AREL1, ARF1, ARF3, ARF4, ARF5, ARF6, ARFGAP1, ARFGAP2, ARFGAP3, ARFGEF1, ARFGEF1-DT, ARFGEF2, ARFGEF3, ARFIP1, ARFIP2, ARFRP1, ARG1, ARG2,
ARGLU1, ARHGAP1, ARHGAP10, ARHGAP11A, ARHGAP11B-DT, ARHGAP12, ARHGAP15, ARHGAP17, ARHGAP18, ARHGAP19, ARHGAP19-SLIT1, ARHGAP20, ARHGAP21, ARHGAP22, ARHGAP23, ARHGAP24, ARHGAP25, ARHGAP26, ARHGAP26-AS1, ARHGAP27, ARHGAP27P1-BPTFP1-KPNA2P3, ARHGAP28, ARHGAP29, ARHGAP30, ARHGAP31,
ARHGAP31-AS1, ARHGAP32, ARHGAP33, ARHGAP35, ARHGAP39, ARHGAP4, ARHGAP40, ARHGAP42, ARHGAP42-AS1, ARHGAP44, ARHGAP44-AS1, ARHGAP45, ARHGAP5, ARHGAP6, ARHGAP8, ARHGAP9, ARHGDIA, ARHGDIB, ARHGDIG, ARHGEF1, ARHGEF10, ARHGEF10L, ARHGEF11, ARHGEF12, ARHGEF15,
ARHGEF16, ARHGEF17, ARHGEF17-AS1, ARHGEF18, ARHGEF19, ARHGEF19-AS1, ARHGEF2, ARHGEF2-AS1, ARHGEF2-AS2, ARHGEF25, ARHGEF26, ARHGEF26-AS1, ARHGEF28, ARHGEF28P1, ARHGEF3, ARHGEF33, ARHGEF37, ARHGEF38, ARHGEF39, ARHGEF4, ARHGEF4-AS1, ARHGEF40, ARHGEF6, ARHGEF7, ARHGEF9,
ARID1A, ARID1B, ARID2, ARID3A, ARID3B, ARID3C, ARID4A, ARID4B, ARID5A, ARID5B, ARIH1, ARIH2, ARIH2OS, ARK2C, ARK2N, ARL1, ARL10, ARL11, ARL13A, ARL13B, ARL14EP, ARL14EPL, ARL15, ARL16, ARL17A,
ARL17B, ARL2, ARL2-SNX15, ARL2BP, ARL2BPP10, ARL3, ARL4A, ARL4C, ARL5A, ARL5B, ARL5C, ARL6, ARL6IP1, ARL6IP4, ARL6IP5, ARL6IP6, ARL8A, ARL8B, ARL9, ARLN, ARLNC1, ARMC1, ARMC10, ARMC12, ARMC2,
ARMC3, ARMC5, ARMC6, ARMC7, ARMC8, ARMC8P1, ARMC9, ARMCX1, ARMCX2, ARMCX3, ARMCX4, ARMCX5, ARMCX5-GPRASP2, ARMCX6, ARMH1, ARMH2, ARMH3, ARMH4, ARNT, ARNT2, ARNT2-AS3, ARNT2-DT, ARPC1A, ARPC1AP1, ARPC1B,
ARPC1BP1, ARPC2, ARPC3, ARPC4, ARPC4-TTLL3, ARPC5, ARPC5L, ARPIN, ARPIN-AP3S2, ARPP19, ARPP21, ARPP21-AS1, ARRB1, ARRB2, ARRDC1, ARRDC1-AS1, ARRDC2, ARRDC3, ARRDC3-AS1, ARRDC4, ARSA, ARSB, ARSD, ARSF, ARSG,
ARSH, ARSJ, ARSK, ARSL, ART1, ART3, ART4, ART5, ARTN, ARV1, ARVCF, ARX, AS3MT, ASAH1, ASAH2, ASAH2B, ASAP1, ASAP1-IT2, ASAP2, ASAP3, ASB1, ASB10, ASB12, ASB13, ASB14,
ASB15, ASB15-AS1, ASB16-AS1, ASB18, ASB2, ASB5, ASB6, ASB7, ASB8, ASB9, ASCC1, ASCC2, ASCC3, ASCL2, ASCL3, ASCL4, ASCL5, ASF1A, ASF1B, ASGR1, ASGR2, ASH1L, ASH2L, ASH2LP3, ASIC1,
ASIC2, ASIC3, ASIC4, ASIP, ASL, ASMER1, ASNS, ASNSD1, ASNSP3, ASPDH, ASPG, ASPH, ASPHD1, ASPHD2, ASPM, ASPNAT, ASPRV1, ASPSCR1, ASRGL1, ASS1, ASS1P1, ASS1P11, ASS1P12, ASS1P3, ASS1P7,
ASTE1, ASTILCS, ASTL, ASTN1, ASTN2, ASXL1, ASXL2, ASXL3, ASZ1, ATAD1, ATAD2, ATAD2B, ATAD3A, ATAD3B, ATAD3C, ATAD5, ATAT1, ATCAY, ATE1, ATF1, ATF2, ATF3, ATF4, ATF5, ATF6,
ATF6-DT, ATF6B, ATF7, ATF7-AS1, ATF7-NPFF, ATF7IP, ATF7IP2, ATG10, ATG101, ATG12, ATG13, ATG14, ATG16L1, ATG16L2, ATG2A, ATG2B, ATG3, ATG4A, ATG4B, ATG4C, ATG4D, ATG5, ATG7, ATG9A, ATG9B,
ATIC, ATL1, ATL2, ATL3, ATM, ATMIN, ATN1, ATOH7, ATOH8, ATOSA, ATOSB, ATOX1, ATP10A, ATP10B, ATP10D, ATP11A, ATP11B, ATP11C, ATP12A, ATP13A1, ATP13A2, ATP13A3, ATP13A4, ATP13A5, ATP1A1,
ATP1A1-AS1, ATP1A2, ATP1A3, ATP1A4, ATP1B1, ATP1B2, ATP1B3, ATP1B4, ATP23, ATP2A1, ATP2A1-AS1, ATP2A2, ATP2A3, ATP2B1, ATP2B1-AS1, ATP2B2, ATP2B2-IT1, ATP2B3, ATP2B4, ATP2C1, ATP2C2, ATP4A, ATP5F1A, ATP5F1AP4, ATP5F1B,
ATP5F1C, ATP5F1CP1, ATP5F1D, ATP5F1E, ATP5IF1, ATP5MC1, ATP5MC2, ATP5MC3, ATP5ME, ATP5MF, ATP5MF-PTCD1, ATP5MFP2, ATP5MG, ATP5MGL, ATP5MGP7, ATP5MJ, ATP5MK, ATP5PB, ATP5PBP8, ATP5PD, ATP5PDP1, ATP5PDP2, ATP5PF, ATP5PO, ATP6AP1,
ATP6AP1-DT, ATP6AP2, ATP6V0A1, ATP6V0A2, ATP6V0A4, ATP6V0B, ATP6V0C, ATP6V0CP3, ATP6V0D1, ATP6V0D1-DT, ATP6V0D2, ATP6V0E1, ATP6V0E1P1, ATP6V0E1P4, ATP6V0E2, ATP6V0E2-AS1, ATP6V1A, ATP6V1B1, ATP6V1B1-AS1, ATP6V1B2, ATP6V1C1, ATP6V1C2, ATP6V1D, ATP6V1E1, ATP6V1E2,
ATP6V1F, ATP6V1FP2, ATP6V1G1, ATP6V1G1P5, ATP6V1G2, ATP6V1G2-DDX39B, ATP6V1G3, ATP6V1H, ATP7A, ATP7B, ATP8A1, ATP8A2, ATP8A2P2, ATP8B1, ATP8B1-AS1, ATP8B2, ATP8B3, ATP8B4, ATP8B4-AS1, ATP8B5P, ATP9A, ATP9B, ATPAF1, ATPAF2, ATPSCKMT,
ATR, ATRAID, ATRN, ATRNL1, ATRX, ATXN1, ATXN10, ATXN1L, ATXN2, ATXN2-AS, ATXN2L, ATXN3, ATXN7, ATXN7L1, ATXN7L2, ATXN7L3, ATXN7L3-AS1, ATXN7L3B, ATXN8OS, AUH, AUNIP, AUP1, AURKA, AURKAIP1, AURKB,
AURKBP1, AURKC, AUTS2, AVEN, AVIL, AVL9, AVPI1, AVPR1B, AVPR1B-DT, AVPR2, AWAT1, AWAT2, AXDND1, AXIN1, AXIN2, AXL, AZGP1, AZGP1P1, AZGP1P2, AZI2, AZIN1, AZIN2, AZU1, AZU1P1, B2M,
B3GALNT1, B3GALNT2, B3GALT1, B3GALT1-AS1, B3GALT2, B3GALT4, B3GALT5, B3GALT5-AS1, B3GALT6, B3GALT9, B3GAT1, B3GAT1-DT, B3GAT2, B3GAT3, B3GLCT, B3GNT2, B3GNT3, B3GNT4, B3GNT5, B3GNT6, B3GNT7, B3GNT8, B3GNT9, B4GALNT1, B4GALNT3,
B4GALNT4, B4GALT1, B4GALT1-AS1, B4GALT2, B4GALT3, B4GALT4, B4GALT5, B4GALT6, B4GALT7, B4GAT1, B4GAT1-DT, B9D1, B9D2, BAALC, BAAT, BABAM1, BABAM2, BABAM2-AS2, BACC1, BACE1, BACE1-AS, BACE2, BACH1-IT3, BACH2, BAD,
BAG1, BAG2, BAG3, BAG4, BAG5, BAG6, BAHCC1, BAHD1, BAIAP2, BAIAP2-DT, BAIAP2L1, BAIAP2L2, BAIAP3, BAK1, BALR6, BAMBI, BANF1, BANF2, BANK1, BANP, BAP1, BARD1, BARHL1, BARHL2, BARX1,
BARX1-DT, BARX2, BASP1, BASP1-AS1, BATF, BATF2, BATF3, BAX, BAZ1A, BAZ1A-AS1, BAZ1B, BAZ2A, BAZ2B, BAZ2B-AS1, BBC3, BBIP1, BBLN, BBOF1, BBOX1, BBOX1-AS1, BBS1, BBS10, BBS12, BBS2, BBS4,
BBS5, BBS7, BBS7-DT, BBS9, BBX, BCAM, BCAN, BCAN-AS2, BCAP29, BCAP31, BCAR1, BCAR3, BCAR4, BCAS1, BCAS2, BCAS3, BCAS4, BCAT1, BCAT2, BCCIP, BCDIN3D, BCDIN3D-AS1, BCHE, BCKDHA, BCKDHB,
BCKDK, BCL10, BCL11A, BCL11B, BCL2, BCL2A1, BCL2L1, BCL2L1-AS1, BCL2L11, BCL2L12, BCL2L13, BCL2L14, BCL2L15, BCL2L2, BCL2L2-PABPN1, BCL3, BCL6, BCL6B, BCL7A, BCL7B, BCL7C, BCL9, BCL9L, BCLAF1, BCLAF3,
BCO1, BCO2, BCOR, BCORL1, BCORP1, BCR, BCRP2, BCRP4, BCRP7, BCRP8, BCS1L, BCYRN1, BDH1, BDH2, BDKRB1, BDKRB2, BDNF, BDNF-AS, BDP1, BEAN1, BEAN1-AS1, BECN1, BEGAIN, BEND3, BEND3P2,
BEND4, BEND5, BEND6, BEND7, BEST1, BEST2, BEST3, BEST4, BET1, BET1L, BEX1, BEX2, BEX3, BEX4, BFAR, BFSP1, BFSP2, BGLAP, BGLT3, BGN, BHLHA9, BHLHE22, BHLHE22-AS1, BHLHE23, BHLHE40,
BHLHE40-AS1, BHLHE41, BHMT, BHMT2, BICC1, BICD1, BICD1-AS1, BICD1P1, BICD2, BICDL1, BICDL2, BICRA, BICRA-AS2, BICRAL, BID, BIK, BIN1, BIN2, BIN2P2, BIN3, BIRC2, BIRC3, BIRC5, BIRC6, BIRC7,
BISPR, BIVM, BKGD, BLACAT1, BLACE, BLCAP, BLK, BLM, BLMH, BLNK, BLOC1S1, BLOC1S2, BLOC1S3, BLOC1S4, BLOC1S5, BLOC1S5-TXNDC5, BLOC1S6, BLTP1, BLTP2, BLTP3A, BLTP3B, BLTP3B-DT, BLVRA, BLVRB, BLVRBP1,
BLZF1, BMAL1, BMAL2, BMAL2-AS1, BMERB1, BMF, BMI1, BMP1, BMP10, BMP2K, BMP2K-DT, BMP3, BMP4, BMP5, BMP6, BMP7, BMP8A, BMP8B, BMPER, BMPR1A, BMPR1AP1, BMPR1B, BMPR2, BMS1, BMS1P1,
BMS1P4, BMS1P4-AGAP5, BMX, BNC1, BNC2, BNC2-AS1, BNIP1, BNIP2, BNIP3, BNIP3L, BNIP3P1, BNIP3P10, BNIP3P15, BNIP3P20, BNIP3P23, BNIP3P25, BNIP3P31, BNIP3P34, BNIP3P35, BNIP3P36, BNIP3P37, BNIP3P39, BNIP3P40, BNIP3P42, BNIP3P8,
BNIP5, BNIPL, BOC, BOD1, BOD1L1, BOD1L2, BOK, BOLA1, BOLA2P3, BOLA3, BOLA3-DT, BOLA3P4, BOLL, BOP1, BORA, BORCS5, BORCS6, BORCS7, BORCS8, BPESC1, BPGM, BPHL, BPI, BPIFA2, BPIFA4P,
BPIFB1, BPIFB3, BPIFB4, BPIFB5P, BPIFB9P, BPIFC, BPNT1, BPNT2, BPTF, BPTFP1, BRAF, BRAP, BRAT1, BRCA1, BRCA2, BRCC3, BRCC3P1, BRD1, BRD10, BRD2, BRD3, BRD3OS, BRD4, BRD7, BRD7P1,
BRD7P2, BRD8, BRD9, BRD9P1, BRDT, BRF1, BRF2, BRI3, BRI3BP, BRI3BPP1, BRICD5, BRINP2, BRINP3, BRINP3-DT, BRIP1, BRIX1, BRK1, BRK1P2, BRME1, BRMS1, BRMS1L, BROX, BRPF1, BRPF3, BRSK1,
BRSK2, BRWD1, BRWD3, BSCL2, BSDC1, BSG, BSN, BSN-DT, BSND, BSPH1, BST1, BST2, BSX, BTAF1, BTBD1, BTBD10, BTBD10P1, BTBD16, BTBD18, BTBD19, BTBD2, BTBD3, BTBD3-AS1, BTBD6, BTBD7,
BTBD7P2, BTBD8, BTBD9, BTBD9-AS1, BTC, BTD, BTF3, BTF3L4, BTF3P14, BTG1, BTG2, BTG2-DT, BTG3, BTG3-AS1, BTG4, BTK, BTLA, BTN1A1, BTN2A1, BTN2A2, BTN2A3P, BTN3A1, BTN3A2, BTN3A3, BTNL12P,
BTNL2, BTNL3, BTNL8, BTNL9, BTRC, BUB1, BUB1B, BUB3, BUD13, BUD13-DT, BUD23, BUD31, BX005019.1, BX072579.1, BX119904.2, BX255923.1, BX255925.1, BX284668.6, BX322234.2, BX322559.1, BX323046.1, BX324167.2, BX470209.1, BX470209.2, BX539320.1,
BX546450.1, BX640514.1, BYSL, BZW1, BZW1-AS1, BZW2, C10orf105, C10orf113, C10orf143, C10orf53, C10orf55, C10orf62, C10orf67, C10orf88, C10orf88B, C10orf90, C10orf95-AS1, C11orf16, C11orf21, C11orf24, C11orf42, C11orf52, C11orf58, C11orf65, C11orf68,
C11orf71, C11orf91, C11orf96, C11orf97, C11orf98, C11orf98P1, C11orf98P3, C12orf42, C12orf43, C12orf56, C12orf57, C12orf60, C12orf74, C12orf75, C12orf75-AS1, C12orf76, C13orf46, C14orf119, C14orf132, C14orf39, C14orf93, C15orf40, C15orf61, C15orf62, C16orf46,
C16orf46-AS1, C16orf54, C16orf82, C16orf86, C16orf89, C16orf90, C16orf95, C16orf95-DT, C16orf96, C17orf100, C17orf107, C17orf113, C17orf114, C17orf47, C17orf58, C17orf67, C17orf75, C18orf32, C18orf54, C18orf63, C19orf12, C19orf18, C19orf25, C19orf33, C19orf38,
C19orf44, C19orf47, C19orf48P, C19orf53, C19orf73, C19orf81, C19orf84, C1D, C1GALT1, C1GALT1C1, C1GALT1C1L, C1orf105, C1orf115, C1orf116, C1orf122, C1orf141, C1orf159, C1orf162, C1orf167, C1orf174, C1orf185, C1orf198, C1orf21, C1orf21-DT, C1orf210,
C1orf216, C1orf220, C1orf226, C1orf232, C1orf35, C1orf50, C1orf50-AS1, C1orf52, C1orf53, C1orf54, C1orf56, C1orf74, C1orf87, C1orf94, C1QA, C1QB, C1QBP, C1QC, C1QL1, C1QL3, C1QL4, C1QTNF1, C1QTNF1-AS1, C1QTNF12, C1QTNF2,
C1QTNF3, C1QTNF3-AMACR, C1QTNF5, C1QTNF6, C1QTNF7, C1QTNF7-AS1, C1QTNF9, C1R, C1RL, C1RL-AS1, C1S, C2, C2-AS1, C20orf141, C20orf144, C20orf202, C20orf203, C20orf204, C20orf96, C21orf58, C21orf91, C21orf91-OT1, C22orf15, C22orf23, C22orf31,
C22orf39, C22orf42, C22orf46P, C2CD2, C2CD2L, C2CD3, C2CD4A, C2CD4B, C2CD4C, C2CD4D, C2CD5, C2orf15, C2orf42, C2orf48, C2orf66, C2orf68, C2orf69, C2orf69P1, C2orf72, C2orf76, C2orf80, C2orf92, C3, C3AR1, C3orf18,
C3orf22, C3orf36, C3orf38, C3orf49, C3orf52, C3orf62, C3orf70, C3orf80, C3orf85, C3orf86P, C3P1, C4BPA, C4BPAP2, C4BPB, C4orf17, C4orf33, C4orf36, C4orf46, C4orf50, C4orf51, C4orf54, C5, C5AR1, C5AR2, C5orf15,
C5orf22, C5orf24, C5orf34, C5orf47, C5orf52, C5orf58, C5orf63, C6, C6orf118, C6orf120, C6orf132, C6orf136, C6orf141, C6orf15, C6orf163, C6orf47, C6orf52, C6orf58, C6orf62, C6orf89, C7, C7orf25, C7orf57, C7orf78, C8A,
C8B, C8G, C8orf17, C8orf33, C8orf34, C8orf44, C8orf48, C8orf49, C8orf58, C8orf74, C8orf76, C8orf82, C8orf88, C9, C9orf152, C9orf153, C9orf163, C9orf40, C9orf43, C9orf47, C9orf50, C9orf57, C9orf72, C9orf78, C9orf85,
CA1, CA10, CA11, CA12, CA13, CA14, CA2, CA3, CA4, CA5A, CA5B, CA5BP1, CA6, CA7, CA8, CA9, CAAP1, CAB39, CAB39L, CABCOCO1, CABIN1, CABLES1, CABLES2, CABP1, CABP1-DT,
CABP4, CABP5, CABS1, CABYR, CACFD1, CACHD1, CACNA1A, CACNA1B-AS2, CACNA1D, CACNA1E, CACNA1F, CACNA1G, CACNA1G-AS1, CACNA1H, CACNA1I, CACNA2D1, CACNA2D1-AS1, CACNA2D3, CACNA2D4, CACNB1, CACNB2, CACNB3, CACNB4, CACNG1, CACNG2,
CACNG4, CACNG5, CACNG6, CACNG7, CACNG8, CACTIN, CACTIN-AS1, CACUL1, CACYBP, CACYBPP3, CAD, CADM1, CADM2, CADM2-AS2, CADM4, CADPS, CADPS2, CAGE1, CALB1, CALB2, CALCA, CALCB, CALCOCO1, CALCOCO2, CALCP,
CALCR, CALCRL, CALD1, CALHM1, CALHM2, CALHM4, CALHM5, CALHM6, CALM1, CALM2, CALM2P4, CALM3, CALML3, CALML4, CALML5, CALN1, CALR, CALR3, CALU, CALY, CAMK1, CAMK1D, CAMK1G, CAMK2A, CAMK2B,
CAMK2D, CAMK2G, CAMK2N1, CAMK2N2, CAMK4, CAMKK1, CAMKK2, CAMKMT, CAMKV, CAMLG, CAMP, CAMSAP1, CAMSAP2, CAMSAP3, CAMTA1, CAMTA2, CAND1, CAND2, CANT1, CANX, CAP1, CAP1P2, CAP2, CAP2P1, CAPG,
CAPN1, CAPN1-AS1, CAPN10, CAPN10-DT, CAPN11, CAPN12, CAPN13, CAPN14, CAPN15, CAPN2, CAPN3, CAPN5, CAPN7, CAPN8, CAPN9-AS1, CAPNS1, CAPRIN1, CAPRIN2, CAPS, CAPS2, CAPSL-DT, CAPZA1, CAPZA2, CAPZA3, CAPZB,
CARD10, CARD11, CARD14, CARD16, CARD18, CARD19, CARD6, CARD8, CARD8-AS1, CARD9, CARF, CARHSP1, CARHSP1-DT, CARM1, CARMIL1, CARMIL2, CARMIL2P1, CARMIL3, CARNMT1, CARNS1, CARS1, CARS2, CARTPT, CASC11, CASC16,
CASC18, CASC2, CASC20, CASC3, CASC8, CASC9, CASD1, CASK, CASKIN1, CASKIN2, CASP1, CASP10, CASP1P2, CASP2, CASP3, CASP4, CASP4LP, CASP5, CASP6, CASP7, CASP8, CASP8AP2, CASP9, CASQ1, CASQ2,
CASR, CASS4, CAST, CASTOR1, CASTOR2, CASTOR3P, CASZ1, CAT, CATIP, CATIP-AS1, CATIP-AS2, CATSPER1, CATSPER2, CATSPER2P1, CATSPER2P2, CATSPER4, CATSPERB, CATSPERD, CATSPERE, CATSPERG, CATSPERQ, CATSPERT, CATSPERZ, CAV1, CAV2,
CAV2-DT, CAV3, CAVIN2, CAVIN3, CBARP, CBFA2T2, CBFA2T3, CBFB, CBL, CBLB, CBLC, CBLIF, CBLL1, CBLL1-AS1, CBLL2, CBLN1, CBLN2, CBLN3, CBLN4, CBR1, CBR3, CBR3-AS1, CBR4, CBX1, CBX2,
CBX3, CBX3P2, CBX4, CBX5, CBX6, CBX7, CBX8, CBY1, CBY2, CBY3, CC2D1A, CC2D1B, CC2D2A, CC2D2B, CCAR1, CCAR2, CCAT2, CCBE1, CCDC102A, CCDC102B, CCDC106, CCDC107, CCDC110, CCDC112, CCDC116,
CCDC117, CCDC12, CCDC120, CCDC121, CCDC122, CCDC124, CCDC125, CCDC126, CCDC127, CCDC13, CCDC13-AS2, CCDC134, CCDC136, CCDC137, CCDC137P1, CCDC137P2, CCDC138, CCDC14, CCDC140, CCDC141, CCDC142, CCDC144A, CCDC144CP, CCDC144NL, CCDC146,
CCDC146-AS1, CCDC148, CCDC149, CCDC15, CCDC150, CCDC152, CCDC154, CCDC157, CCDC158, CCDC159, CCDC162P, CCDC163, CCDC167, CCDC169, CCDC169-SOHLH2, CCDC17, CCDC170, CCDC171, CCDC172, CCDC174, CCDC175, CCDC177, CCDC178, CCDC179, CCDC18,
CCDC180, CCDC181, CCDC182, CCDC183, CCDC183-AS1, CCDC184, CCDC185, CCDC186, CCDC187, CCDC190, CCDC191, CCDC192, CCDC194, CCDC195, CCDC196, CCDC197, CCDC198, CCDC200, CCDC22, CCDC24, CCDC25, CCDC27, CCDC28A, CCDC28A-AS1, CCDC28B,
CCDC3, CCDC30, CCDC32, CCDC33, CCDC33-AS1, CCDC34, CCDC38, CCDC39-AS1, CCDC40, CCDC42, CCDC43, CCDC47, CCDC50, CCDC51, CCDC57, CCDC59, CCDC6, CCDC60, CCDC61, CCDC62, CCDC63, CCDC66, CCDC68, CCDC69, CCDC7,
CCDC70, CCDC71, CCDC71L, CCDC73, CCDC74A, CCDC74B, CCDC74BP1, CCDC77, CCDC78, CCDC8, CCDC80, CCDC81, CCDC82, CCDC83, CCDC85A, CCDC85B, CCDC85C, CCDC86, CCDC86-AS1, CCDC86P1, CCDC86P2, CCDC87, CCDC88A, CCDC88B, CCDC88C,
CCDC88C-DT, CCDC89, CCDC9, CCDC90B, CCDC91, CCDC92, CCDC92B, CCDC93, CCDC97, CCDC9B, CCDST, CCER1, CCER2, CCHCR1, CCIN, CCK, CCKBR, CCL1, CCL11, CCL13, CCL14, CCL15, CCL16, CCL17, CCL18,
CCL19, CCL2, CCL20, CCL21, CCL22, CCL23, CCL24, CCL25, CCL26, CCL27, CCL28, CCL3, CCL3-AS1, CCL3L3, CCL4, CCL4L2, CCL5, CCL5-AS1, CCL7, CCL8, CCM2, CCM2L, CCN1, CCN2, CCN3,
CCN5, CCN6, CCNA1, CCNA2, CCNB1, CCNB1IP1, CCNB2, CCNB2P1, CCNB3, CCNC, CCND1, CCND2, CCND2-AS1, CCND3, CCND3P1, CCNDBP1, CCNE1, CCNE2, CCNF, CCNG1, CCNG1P1, CCNG2, CCNG2P1, CCNH, CCNI,
CCNI2, CCNJ, CCNJL, CCNK, CCNL1, CCNL2, CCNO, CCNO-DT, CCNP, CCNQ, CCNT1, CCNT2, CCNY, CCNYL1, CCNYL2, CCNYL6, CCNYL7, CCP110, CCPG1, CCR1, CCR10, CCR12P, CCR2, CCR3, CCR4,
CCR5, CCR5AS, CCR6, CCR7, CCR8, CCR9, CCRL2, CCS, CCSAP, CCSER1, CCSER2, CCT2, CCT3, CCT4, CCT5, CCT5P2, CCT6A, CCT6B, CCT6P1, CCT6P3, CCT7, CCT7P1, CCT7P2, CCT8, CCT8P1,
CCZ1, CCZ1B, CCZ1P1, CD101, CD101-AS1, CD109, CD109-AS1, CD14, CD151, CD160, CD163, CD163L1, CD164, CD164L2, CD177, CD180, CD19, CD1A, CD1B, CD1C, CD1D, CD1E, CD2, CD200, CD200R1,
CD200R1L, CD207, CD209, CD22, CD226, CD24, CD244, CD247, CD248, CD27, CD27-AS1, CD274, CD276, CD28, CD2AP, CD2BP2, CD300A, CD300C, CD300E, CD300LB, CD300LD, CD300LD-AS1, CD300LF, CD300LG, CD302,
CD320, CD33, CD34, CD36, CD37, CD38, CD3D, CD3E, CD3G, CD4, CD40, CD40LG, CD44, CD44-DT, CD46, CD46P1, CD47, CD48, CD5, CD52, CD53, CD55, CD58, CD59, CD5L,
CD6, CD63, CD63-AS1, CD68, CD69, CD70, CD72, CD74, CD79A, CD79B, CD80, CD81, CD81-AS1, CD82, CD82-AS1, CD83, CD84, CD86, CD8A, CD9, CD93, CD96, CD99, CD99L2, CD99P1,
CDA, CDADC1, CDAN1, CDC123, CDC14A, CDC14B, CDC16, CDC20, CDC20-DT, CDC20B, CDC23, CDC25A, CDC25B, CDC25C, CDC26, CDC27, CDC34, CDC37, CDC37L1, CDC37L1-DT, CDC40, CDC42, CDC42BPA, CDC42BPB, CDC42BPG,
CDC42EP1, CDC42EP2, CDC42EP3, CDC42EP4, CDC42EP5, CDC42P1, CDC42SE1, CDC42SE2, CDC45, CDC50A, CDC50B, CDC5L, CDC6, CDC7, CDC73, CDCA2, CDCA3, CDCA4, CDCA4P1, CDCA5, CDCA7, CDCA7L, CDCA8, CDCP1, CDCP2,
CDH1, CDH10, CDH11, CDH12, CDH13, CDH13-AS2, CDH15, CDH17, CDH18, CDH19, CDH2, CDH2-AS1, CDH20, CDH22, CDH23, CDH24, CDH26, CDH3, CDH3-AS1, CDH4, CDH4-AS1, CDH4-AS2, CDH5, CDH6, CDH7,
CDH8, CDH9, CDHR1, CDHR2, CDHR3, CDHR4, CDHR5, CDIN1, CDIP1, CDIPT, CDIPTOSP, CDK1, CDK10, CDK11A, CDK11B, CDK12, CDK13, CDK14, CDK15, CDK16, CDK17, CDK18, CDK19, CDK2, CDK20,
CDK2AP1, CDK2AP2, CDK4, CDK5, CDK5P1, CDK5R1, CDK5R2, CDK5RAP1, CDK5RAP2, CDK5RAP3, CDK6, CDK6-AS1, CDK7, CDK8, CDK8P1, CDK9, CDKAL1, CDKL1, CDKL2, CDKL3, CDKL4, CDKL5, CDKN1A, CDKN1B, CDKN1C,
CDKN2A, CDKN2AIP, CDKN2B, CDKN2B-AS1, CDKN2C, CDKN2D, CDKN3, CDNF, CDO1, CDON, CDPF1, CDR2, CDR2-DT, CDR2L, CDRT15P3, CDRT4, CDRT7, CDRT8, CDS1, CDS2, CDT1, CDV3, CDX1, CDX2, CDYL,
CDYL-AS1, CDYL2, CEACAM1, CEACAM16, CEACAM16-AS1, CEACAM18, CEACAM19, CEACAM20, CEACAM21, CEACAM22P, CEACAM3, CEACAM4, CEACAM5, CEACAM6, CEACAM7, CEACAM8, CEBPA, CEBPA-DT, CEBPB, CEBPB-AS1, CEBPD, CEBPE, CEBPG, CEBPZ, CEBPZOS,
CECR2, CECR3, CEDORA, CELA2B, CELA3B, CELF1, CELF2, CELF2-AS1, CELF2-AS2, CELF3, CELF4, CELF5, CELF6, CELP, CELSR1, CELSR2, CELSR3, CEMIP, CEMIP2, CEMP1, CENATAC, CEND1, CENPA, CENPB, CENPBD1P,
CENPC, CENPCP1, CENPE, CENPF, CENPH, CENPI, CENPK, CENPL, CENPM, CENPN, CENPNP1, CENPO, CENPP, CENPQ, CENPS, CENPS-CORT, CENPT, CENPU, CENPV, CENPW, CENPX, CEP104, CEP112, CEP120, CEP126,
CEP128, CEP131, CEP135, CEP15, CEP152, CEP162, CEP164, CEP164P1, CEP170, CEP170B, CEP19, CEP192, CEP192P1, CEP20, CEP250, CEP290, CEP295, CEP295NL, CEP350, CEP41, CEP43, CEP44, CEP55, CEP57, CEP57L1,
CEP63, CEP68, CEP70, CEP72, CEP76, CEP78, CEP83, CEP83-DT, CEP85, CEP85L, CEP89, CEP95, CEP97, CEPT1, CERCAM, CERK, CERKL, CEROX1, CERS1, CERS2, CERS3, CERS4, CERS5, CERS6, CERS6-AS1,
CERT1, CES1, CES2, CES3, CES4A, CES5A, CETN1, CETN2, CETN3, CETN3-AS1, CFAP100, CFAP107, CFAP119, CFAP126, CFAP141, CFAP144, CFAP144P1, CFAP157, CFAP161, CFAP184, CFAP20, CFAP206, CFAP20DC, CFAP20DC-AS1, CFAP210,
CFAP221, CFAP251, CFAP263, CFAP276, CFAP298, CFAP298-TCP10L, CFAP299, CFAP36, CFAP410, CFAP418, CFAP418-AS1, CFAP43, CFAP44, CFAP44-AS1, CFAP45, CFAP46, CFAP52, CFAP53, CFAP54, CFAP57, CFAP58, CFAP58-DT, CFAP61, CFAP65, CFAP68,
CFAP69, CFAP69P1, CFAP70, CFAP73, CFAP74, CFAP77, CFAP90, CFAP91, CFAP92, CFAP95, CFAP95-DT, CFAP96, CFAP97, CFAP97D1, CFAP97D2, CFAP97P1, CFAP99, CFB, CFD, CFDP1, CFH, CFHR3, CFHR5, CFI, CFL1,
CFL1P1, CFL1P8, CFL2, CFLAR, CFLAR-AS1, CFP, CFTR, CFTR-AS2, CFTRP2, CGA, CGAS, CGB1, CGB2, CGB5, CGB7, CGGBP1, CGN, CGREF1, CGRRF1, CH25H, CHAC1, CHAC2, CHAD, CHADL, CHAF1A,
CHAF1B, CHAMP1, CHAT, CHCHD1, CHCHD10, CHCHD2, CHCHD2P1, CHCHD2P5, CHCHD3, CHCHD4, CHCHD5, CHCHD6, CHCHD7, CHCT1, CHD1, CHD1L, CHD2, CHD3, CHD4, CHD5, CHD6, CHD7, CHD8, CHD9, CHD9NB,
CHDH, CHEK1, CHEK2, CHEK2P2, CHERP, CHFR, CHGA, CHGB, CHI3L1, CHI3L2, CHIAP2, CHIC1, CHIC2, CHID1, CHILL1, CHIT1, CHKA, CHKB, CHKB-CPT1B, CHKB-DT, CHL1, CHL1-AS1, CHLSN, CHM, CHML,
CHMP1A, CHMP1AP1, CHMP1B, CHMP1B2P, CHMP2A, CHMP2B, CHMP3, CHMP3-AS1, CHMP4A, CHMP4B, CHMP4C, CHMP5, CHMP6, CHMP7, CHN1, CHN2, CHODL, CHORDC1, CHP1, CHP1P3, CHP2, CHPF, CHPF2, CHPT1, CHRAC1,
CHRD, CHRDL1, CHRDL2, CHRM1, CHRM1-AS1, CHRM3, CHRM3-AS2, CHRM5, CHRNA1, CHRNA10, CHRNA2, CHRNA3, CHRNA4, CHRNA5, CHRNA6, CHRNA7, CHRNA9, CHRNB1, CHRNB2, CHRNB4, CHRNE, CHRNG, CHROMR, CHST1, CHST10,
CHST11, CHST12, CHST13, CHST14, CHST15, CHST2, CHST3, CHST4, CHST5, CHST6, CHST7, CHST9, CHSY1, CHSY3, CHTF18, CHTF8, CHTOP, CHUK, CHURC1, CHURC1-FNTB, CIAO1, CIAO2A, CIAO2AP1, CIAO2B, CIAO3,
CIAPIN1, CIB1, CIB2, CIB3, CIB4, CIBAR1, CIBAR1-DT, CIBAR1P2, CIC, CIDEA, CIDEB, CIDEC, CIDECP1, CIITA, CILK1, CILP, CILP2, CIMAP1A, CIMAP1B, CIMAP1C, CIMAP1D, CIMAP3, CIMIP2A, CIMIP2B, CIMIP2C,
CIMIP4, CIMIP5, CIMIP6, CIMIP7, CINP, CIP2A, CIPC, CIR1P3, CIRBP, CIRBP-AS1, CIROP, CIROZ, CIRSR, CISD1, CISD2, CISD3, CISH, CISTR, CIT, CITED1, CITED2, CITED4, CIZ1, CKAP2, CKAP2-DT,
CKAP2L, CKAP2LP1, CKAP4, CKAP5, CKB, CKLF, CKLF-CMTM1, CKM, CKMT2, CKMT2-AS1, CKS1B, CKS2, CLASP1, CLASP2, CLASRP, CLBA1, CLC, CLCA1, CLCA2, CLCA4, CLCA4-AS1, CLCC1, CLCF1, CLCN1, CLCN2,
CLCN3, CLCN3P1, CLCN4, CLCN5, CLCN6, CLCN7, CLCNKA, CLCNKB, CLDN1, CLDN10, CLDN10-AS1, CLDN11, CLDN12, CLDN14, CLDN14-AS1, CLDN15, CLDN16, CLDN18, CLDN19, CLDN2, CLDN20, CLDN22, CLDN23, CLDN24, CLDN4,
CLDN5, CLDN6, CLDN7, CLDND1, CLDND1-AS1, CLDND2, CLEC10A, CLEC11A, CLEC12A, CLEC12B, CLEC14A, CLEC16A, CLEC17A, CLEC19A, CLEC1A, CLEC1B, CLEC20A, CLEC2B, CLEC2D, CLEC2L, CLEC3A, CLEC3B, CLEC4A, CLEC4C, CLEC4D,
CLEC4E, CLEC4F, CLEC4G, CLEC4GP1, CLEC4M, CLEC4OP, CLEC5A, CLEC6A, CLEC7A, CLEC9A, CLECL1P, CLGN, CLHC1, CLIC1, CLIC2, CLIC3, CLIC4, CLIC5, CLINT1, CLIP1, CLIP2, CLIP4, CLK1, CLK2, CLK3,
CLK4, CLLU1, CLLU1-AS1, CLMAT3, CLMB, CLMN, CLMP, CLN3, CLN5, CLN6, CLN8, CLN8-AS1, CLNK, CLNS1A, CLNS1AP1, CLOCK, CLP1, CLPB, CLPP, CLPSL1, CLPSL2, CLPTM1, CLPTM1L, CLPX, CLRN3,
CLSPN, CLSPN-AS1, CLSTN1, CLSTN3, CLTA, CLTB, CLTC, CLTCL1, CLU, CLUH, CLUHP3, CLUHP5, CLUHP6, CLUL1, CLVS1, CLVS2, CLXN, CLYBL, CLYBL-AS1, CLYBL-AS2, CMA1, CMAHP, CMARR, CMAS, CMBL,
CMC1, CMC2, CMC4, CMIP, CMKLR1, CMKLR2, CMPK1, CMPK2, CMTM2, CMTM3, CMTM4, CMTM5, CMTM6, CMTM7, CMTM8, CMTR1, CMTR2, CMYA5, CNBD1, CNBD2, CNBP, CNDP1, CNDP2, CNEP1R1, CNFN,
CNGA1, CNGA3, CNGA4, CNGB1, CNGB3, CNIH1, CNIH2, CNIH3, CNIH3-AS2, CNIH4, CNKSR1, CNKSR2, CNKSR3, CNN1, CNN2, CNN3, CNNM1, CNNM2, CNNM3, CNNM4, CNOT1, CNOT10, CNOT10-AS1, CNOT11, CNOT12,
CNOT2, CNOT3, CNOT4, CNOT4P1, CNOT6, CNOT6L, CNOT7, CNOT8, CNOT9, CNP, CNPPD1, CNPY1, CNPY2, CNPY3, CNPY4, CNR1, CNR2, CNRIP1, CNST, CNTD1, CNTF, CNTFR, CNTFR-AS1, CNTLN, CNTN1,
CNTN2, CNTN3, CNTN4, CNTN5, CNTNAP1, CNTNAP2, CNTNAP2-AS1, CNTNAP3, CNTNAP4, CNTNAP5, CNTRL, CNTROB, COA1, COA3, COA4, COA5, COA6, COA6-AS1, COA7, COA8, COASY, COBL, COBLL1, COCH, COCH-AS1,
COG1, COG2, COG3, COG4, COG5, COG6, COG7, COG8, COIL, COL10A1, COL11A1, COL11A2, COL11A2P1, COL12A1, COL13A1, COL14A1, COL15A1, COL16A1, COL17A1, COL18A1, COL18A1-AS2, COL19A1, COL1A1, COL1A2, COL20A1,
COL21A1, COL22A1, COL23A1, COL24A1, COL25A1, COL25A1-DT, COL26A1, COL27A1, COL28A1, COL2A1, COL3A1, COL4A1, COL4A2, COL4A2-AS1, COL4A2-AS2, COL4A3, COL4A4, COL4A5, COL4A6, COL5A1, COL5A2, COL5A3, COL6A1, COL6A2, COL6A3,
COL6A4P1, COL6A5, COL6A6, COL7A1, COL8A1, COL8A2, COL9A1, COL9A2, COL9A3, COLCA1, COLEC10, COLEC11, COLEC12, COLGALT1, COLGALT2, COLQ, COMMD1, COMMD10, COMMD2, COMMD3, COMMD3-BMI1, COMMD4, COMMD5, COMMD5P1, COMMD6,
COMMD7, COMMD8, COMMD9, COMP, COMT, COMTD1, COP1, COPA, COPB1, COPB2, COPB2-DT, COPE, COPG1, COPG2, COPRS, COPS2, COPS3, COPS3P1, COPS4, COPS5, COPS5P2, COPS6, COPS7A, COPS7B, COPS8,
COPS8-DT, COPS8P3, COPS9, COPZ1, COPZ2, COQ10A, COQ10B, COQ2, COQ3, COQ4, COQ5, COQ6, COQ7, COQ7-DT, COQ8A, COQ8B, COQ9, CORIN, CORIN-AS1, CORO1A, CORO1B, CORO1C, CORO1CP1, CORO2A, CORO2B,
CORO6, CORO7, CORO7-PAM16, CORT, COSMOC, COTL1, COX10, COX10-DT, COX11, COX14, COX15, COX16, COX17, COX18, COX19, COX20, COX4I1, COX4I1P2, COX4I2, COX5A, COX5B, COX5BP2, COX5BP8, COX6A1, COX6A1P7,
COX6B1, COX6B1P6, COX6B1P7, COX6B2, COX6C, COX6CP12, COX6CP13, COX6CP14, COX6CP15, COX6CP5, COX6CP7, COX6CP8, COX7A1, COX7A2, COX7A2L, COX7B, COX7B2, COX7C, COX7CP3, COX7CP4, COX8A, COX8C, COXFA4, COXFA4L2, COXFA4L3,
CP, CPA1, CPA3, CPA4, CPA5, CPA6, CPAMD8, CPAP, CPB1, CPB2, CPB2-AS1, CPD, CPE, CPEB1, CPEB1-AS1, CPEB2, CPEB2-DT, CPEB3, CPEB4, CPED1, CPLANE1, CPLANE2, CPLX1, CPLX2, CPLX3,
CPM, CPN1, CPN2, CPNE1, CPNE2, CPNE3, CPNE4, CPNE5, CPNE6, CPNE7, CPNE8, CPNE9, CPO, CPOX, CPPED1, CPQ, CPS1, CPSF1, CPSF1P1, CPSF2, CPSF3, CPSF4, CPSF4L, CPSF6, CPSF7,
CPT1A, CPT1B, CPT1C, CPT2, CPTP, CPVL, CPVL-AS2, CPXCR1, CPXM1, CPXM2, CPZ, CR1, CR1L, CR2, CR559946.1, CR559946.2, CR786580.1, CR848007.1, CR936218.1, CRABP1, CRABP2, CRACD, CRACDL, CRACR2A, CRACR2B,
CRADD, CRADD-AS1, CRAMP1, CRAT, CRAT37, CRB1, CRB3, CRBN, CRCP, CRCT1, CREB1, CREB3, CREB3L1, CREB3L2, CREB3L2-AS1, CREB3L3, CREB3L4, CREB5, CREBBP, CREBL2, CREBRF, CREBZF, CREG1, CREG2, CRELD1,
CRELD2, CREM, CRH, CRHBP, CRHR1, CRHR2, CRIM1, CRIM1-DT, CRIP1, CRIP2, CRIP3, CRIPT, CRIPTO, CRISP1, CRISP3, CRISPLD1, CRISPLD2, CRK, CRKL, CRLF1, CRLF2, CRLF3, CRLS1, CRMP1, CRNKL1,
CROCC, CROCCP2, CROCCP3, CROT, CRPP1, CRPPA, CRPPA-AS1, CRTAC1, CRTAM, CRTAP, CRTC1, CRTC2, CRTC3, CRTC3-AS1, CRX, CRY1, CRY2, CRYAB, CRYBA1, CRYBA2, CRYBA4, CRYBB1, CRYBB2, CRYBB2P1, CRYBG1,
CRYBG1-AS1, CRYBG2, CRYBG3, CRYGB, CRYGC, CRYGD, CRYGEP, CRYGN, CRYGS, CRYL1, CRYM, CRYZ, CRYZL1, CRYZL2P, CRYZL2P-SEC16B, CS, CSAD, CSAG1, CSAG4, CSDC2, CSDE1, CSE1L, CSE1L-DT, CSF1, CSF1R,
CSF2, CSF2RA, CSF2RB, CSF3, CSF3R, CSGALNACT1, CSGALNACT2, CSGALNACT2-DT, CSH2, CSHL1, CSK, CSKMT, CSMD1, CSMD2, CSMD2-AS1, CSMD3, CSN1S1, CSN1S2AP, CSN2, CSNK1A1, CSNK1A1P1, CSNK1D, CSNK1E, CSNK1G1, CSNK1G2,
CSNK1G2-AS1, CSNK1G3, CSNK2A1, CSNK2A2, CSNK2A2IP, CSNK2A3, CSNK2B, CSP2, CSPG4, CSPG5, CSPP1, CSRNP1, CSRNP2, CSRNP3, CSRP1, CSRP1-AS1, CSRP2, CST1, CST11, CST13P, CST2, CST3, CST4, CST5, CST6,
CST7, CST9, CST9LP2, CSTA, CSTB, CSTBP1, CSTF1, CSTF2, CSTF2T, CSTF3, CSTF3-DT, CSTL1, CSTP1, CSTP2, CSTPP1, CT45A1, CT45A10, CT45A11P, CT55, CT62, CT66, CT69, CT70, CT75, CTAGE10P,
CTAGE13P, CTAGE3P, CTB-30L5.1, CTBP1, CTBP1-DT, CTBP2, CTBS, CTC1, CTCF, CTCFL, CTDNEP1, CTDP1, CTDP1-DT, CTDSP1, CTDSP2, CTDSPL, CTDSPL2, CTF1, CTH, CTHRC1, CTHRC1P1, CTIF, CTLA4, CTNNA1, CTNNA1-AS1,
CTNNA2, CTNNA3, CTNNAL1, CTNNB1, CTNNBIP1, CTNNBL1, CTNND1, CTNND2, CTNS, CTPS1, CTPS2, CTR9, CTRB1, CTRB2, CTSA, CTSB, CTSC, CTSD, CTSE, CTSF, CTSG, CTSH, CTSK, CTSL, CTSL3P,
CTSO, CTSS, CTSV, CTSW, CTSZ, CTTN, CTTNBP2, CTTNBP2NL, CTU1, CTU2, CTXN1, CTXN2, CTXN3, CTXND2, CU104787.1, CUBN, CUEDC1, CUEDC2, CUL1, CUL2, CUL3, CUL4A, CUL4B, CUL5, CUL7,
CUL9, CUPIN1P, CUTA, CUTALP, CUTC, CUX1, CUX2, CWC15, CWC22, CWC25, CWC27, CWF19L1, CWF19L2, CWH43, CX3CL1, CX3CR1, CXADR, CXCL1, CXCL10, CXCL11, CXCL12, CXCL14, CXCL16, CXCL2, CXCL3
